Organism: Homo sapiens
Source: miEAA, GO Annotations indirect mature

microRNAs (62):
- hsa-miR-181a-5p
- hsa-miR-6511a-5p
- hsa-miR-6799-5p
- hsa-miR-3153
- hsa-miR-3689c
- hsa-miR-7106-5p
- hsa-miR-34a-5p
- hsa-miR-548am-3p
- hsa-miR-6779-5p
- hsa-miR-3689a-3p
- hsa-miR-1827
- hsa-miR-6778-5p
- hsa-miR-548aq-3p
- hsa-miR-630
- hsa-miR-26b-5p
- hsa-miR-30b-3p
- hsa-miR-6733-5p
- hsa-miR-4719
- hsa-miR-5582-3p
- hsa-miR-105-5p
- hsa-miR-130b-3p
- hsa-miR-548ah-3p
- hsa-miR-29b-3p
- hsa-miR-548x-3p
- hsa-miR-149-3p
- hsa-miR-6746-5p
- hsa-let-7b-5p
- hsa-miR-6785-5p
- hsa-miR-139-3p
- hsa-miR-6739-5p
- hsa-miR-218-5p
- hsa-miR-4772-3p
- hsa-miR-1273h-5p
- hsa-miR-6885-3p
- hsa-miR-3689b-3p
- hsa-miR-4728-5p
- hsa-miR-548aj-3p
- hsa-miR-628-5p
- hsa-miR-455-3p
- hsa-miR-6780a-5p
- hsa-miR-34c-5p
- hsa-miR-143-3p
- hsa-miR-544a
- hsa-miR-483-5p
- hsa-miR-1910-3p
- hsa-miR-8485
- hsa-miR-298
- hsa-miR-548j-3p
- hsa-miR-4668-5p
- hsa-miR-1233-5p
- hsa-miR-7853-5p
- hsa-miR-146b-5p
- hsa-miR-3612
- hsa-miR-18a-3p
- hsa-miR-650
- hsa-miR-8075
- hsa-miR-2276-3p
- hsa-miR-129-5p
- hsa-miR-6883-5p
- hsa-miR-140-5p
- hsa-miR-130a-3p
- hsa-miR-548ae-3p

microRNA set: luteinization (GO:0001553)
